NONHSAG025186
Homo sapiens, miEAA, NPInter precursor

microRNAs (3):
hsa-mir-148a, hsa-mir-148b, hsa-mir-150
